Compounds and their targets, DrugCentral
Organism: Trypanosoma cruzi (strain CL Brener)

fluconazole: Sterol 14-alpha demethylase (CYP51; pIC50 6.06; enzyme)
posaconazole: Sterol 14-alpha demethylase (CYP51; pIC50 7.32; enzyme)
